Gene set: muts
Species: Homo sapiens
Database: Harmonizome dataset GeneRIF Biological Term Annotations
Set type: biological term
Association: gene-biological term associations from literature-supported statements describing functions of genes
Measurement: association by literature curation

Genes (13):
- FANCM (FA complementation group M)
- IL18 (interleukin 18)
- MAPK1 (mitogen-activated protein kinase 1)
- MAPK8 (mitogen-activated protein kinase 8)
- MIR21 (microRNA 21)
- MLH1 (mutL homolog 1)
- MSH2 (mutS homolog 2)
- MSH3 (mutS homolog 3)
- MSH6 (mutS homolog 6)
- MUTYH (mutY DNA glycosylase)
- N4BP2 (NEDD4 binding protein 2)
- TARP (TCR gamma alternate reading frame protein)
- TRD (T cell receptor delta locus)
